Protein transport
Homo sapiens, Human Protein Atlas

Genes (619):
AAAS, AAGAB, ABCB9, ABRA, ACAP1, ACTN4, ADAMTS9, AFM, AFTPH, AGAP1, AGAP2, AHCTF1, AKAP8, AKIRIN2, AKTIP, AMN, ANK2, ANKRD27, ANKRD50, AP1AR, AP1B1, AP1G1, AP1G2, AP1M1, AP1M2,
AP1S1, AP1S2, AP1S3, AP2A1, AP2A2, AP2B1, AP2M1, AP2S1, AP3B1, AP3B2, AP3D1, AP3M1, AP3M2, AP3S1, AP3S2, AP4B1, AP4E1, AP4M1, AP4S1, AP5B1, AP5M1, AP5S1, AP5Z1, APBA1, APBA2,
APBA3, APPBP2, ARCN1, ARF1, ARF3, ARF4, ARF5, ARF6, ARFGAP1, ARFGAP2, ARFGAP3, ARFGEF1, ARFGEF2, ARHGAP33, ARL17A, ARL17B, ARL3, ARL6, ARL8A, ARL8B, ARRB1, ARRB2, ASTN2, ATG10, ATG16L1,
ATG16L2, ATG3, ATG4A, ATG4B, ATG4C, ATG4D, ATG7, ATP13A1, BBIP1, BBS1, BBS2, BBS4, BBS5, BBS7, BBS9, BCAP29, BCAP31, BET1, BET1L, BICD2, BLZF1, BTF3, C2CD5, CADPS, CADPS2,
CCDC22, CCDC91, CCDC93, CD63, CEP290, CEP41, CETN2, CETN3, CHCHD4, CHMP1A, CHMP1B, CHMP2A, CHMP2B, CHMP3, CHMP4A, CHMP4B, CHMP4C, CHMP5, CHMP6, CHMP7, CHP1, CHP2, CNIH4, COG1, COG2,
COG3, COG5, COG6, COG7, COG8, COMMD1, COPA, COPB1, COPB2, COPE, COPG1, COPG2, COPZ1, COPZ2, CORO7, CPLANE2, CSE1L, CTNS, CUBN, DAB2, DENND1A, DENND1B, DENND2A, DENND4C, DERL1,
DGKD, DMBT1, DNAJC13, DNAJC14, DNAJC15, DNAJC19, DOP1A, DOP1B, DTX3L, DUOXA1, DUOXA2, ECT2, EHBP1, EHD1, EHD3, EIF4ENIF1, ENTR1, ENY2, EPS15, ERC1, EXOC1, EXOC2, EXOC3, EXOC4, EXOC5,
EXOC6, EXOC6B, EXOC7, EXOC8, FCHSD2, FHIP1B, FMN2, FUZ, GABARAP, GABARAPL2, GBF1, GCC2, GGA1, GGA2, GGA3, GLE1, GOLGA2, GOLPH3, GOLT1A, GOLT1B, GOPC, GORASP1, GOSR1, GOSR2, GPHRA,
GPHRB, GPM6B, GRIPAP1, HAP1, HEATR5B, HGS, HIKESHI, HOOK1, HOOK2, HOOK3, IER3IP1, IFT25, IFT27, IFT56, IPO11, IPO13, IPO4, IPO5, IPO7, IPO8, IPO9, ITSN1, JAGN1, JAKMIP1, KDELR1,
KDELR2, KDELR3, KIF13A, KIF17, KIF18A, KIF20A, KLHL20, KPNA1, KPNA2, KPNA3, KPNA4, KPNA5, KPNA6, KPNA7, KPNB1, LCA5, LIN7A, LIN7B, LIN7C, LMAN1, LMAN2, LRSAM1, LSG1, LYST, MACIR,
MAMDC4, MCFD2, MCM3AP, MCOLN2, MIA3, MICALL1, MON2, MTM1, MTX1, MTX2, MTX3, MVB12A, MVB12B, MVP, MX2, MYO1D, MYO5A, MYO5B, MYO6, NACA, NACA2, NACAD, NAPA, NAPB, NAPG,
NASP, NBAS, NDC1, NECAP1, NECAP2, NMD3, NPIPA1, NSF, NUP107, NUP133, NUP153, NUP155, NUP160, NUP188, NUP205, NUP210, NUP214, NUP35, NUP37, NUP42, NUP43, NUP50, NUP54, NUP58, NUP62,
NUP62CL, NUP85, NUP88, NUP93, NUP98, NUTF2, NXF1, NXT1, NXT2, PAM16, PARP11, PCID2, PDCD6IP, PEX1, PEX10, PEX12, PEX13, PEX14, PEX2, PEX26, PEX5, PEX7, PGAP1, PHAX, PIK3R1,
PIK3R2, PITPNM1, PKDCC, PLEKHA8, PLEKHF2, PLEKHM1, POM121, POM121C, PPID, PRAF2, PREB, PTPN23, RAB10, RAB11A, RAB11B, RAB11FIP1, RAB11FIP2, RAB11FIP5, RAB13, RAB14, RAB15, RAB17, RAB18, RAB1A, RAB1B,
RAB20, RAB21, RAB22A, RAB23, RAB24, RAB25, RAB26, RAB29, RAB2A, RAB2B, RAB33B, RAB34, RAB35, RAB36, RAB37, RAB38, RAB39A, RAB39B, RAB3A, RAB3B, RAB3C, RAB3D, RAB3IL1, RAB3IP, RAB4A,
RAB4B, RAB5A, RAB5B, RAB5C, RAB6A, RAB6B, RAB7A, RAB7B, RAB8A, RAB8B, RAB9A, RAB9B, RABEP1, RABEP2, RABGAP1L, RABGEF1, RABIF, RAN, RANBP17, RANBP2, RANBP3, RANBP6, RANGRF, RBSN, RCN3,
RHBDF1, RHBDF2, RHOB, RILP, RILPL1, RILPL2, RINL, RINT1, RP2, RPH3A, RRBP1, RUFY1, S100A13, SAR1A, SAR1B, SCAMP1, SCAMP2, SCAMP3, SCAMP4, SCAMP5, SCFD1, SCFD2, SDAD1, SEC13, SEC16A,
SEC16B, SEC22A, SEC22B, SEC22C, SEC23A, SEC23B, SEC24A, SEC24B, SEC24C, SEC24D, SEC31A, SEC31B, SEC61A1, SEC61A2, SEC61B, SEC61G, SEC62, SEC63, SEH1L, SELENBP1, SENP2, SERP1, SFT2D1, SFT2D2, SFT2D3,
SIL1, SLC15A1, SLC15A2, SLC15A3, SLC15A4, SLC15A5, SLC7A6OS, SNAP23, SNAP29, SNAP91, SNF8, SNX1, SNX10, SNX11, SNX12, SNX13, SNX14, SNX15, SNX16, SNX17, SNX18, SNX19, SNX2, SNX20, SNX21,
SNX22, SNX24, SNX25, SNX27, SNX3, SNX30, SNX31, SNX32, SNX33, SNX4, SNX5, SNX6, SNX7, SNX8, SNX9, SPIRE1, SPIRE2, STAM, STAM2, STX10, STX11, STX12, STX16, STX18, STX6,
STXBP1, STXBP2, STXBP3, STXBP5, STXBP5L, SURF4, SYNRG, SYS1, TAP1, TAP2, TBC1D17, TBC1D5, TESC, TGFBRAP1, TIMM10, TIMM10B, TIMM13, TIMM17A, TIMM17B, TIMM21, TIMM22, TIMM23, TIMM23B, TIMM29, TIMM44,
TIMM50, TIMM8A, TIMM8B, TIMM9, TMED1, TMED10, TMED2, TMED3, TMED4, TMED5, TMED7, TMED9, TMEM115, TMEM9, TNKS, TNPO1, TNPO2, TNPO3, TOM1, TOM1L1, TOM1L2, TOMM20, TOMM22, TOMM40, TOMM40L,
TOMM5, TOMM6, TOMM7, TPR, TRAM1, TRAM1L1, TRAM2, TRIM3, TSG101, TTC8, UBAP1, UNC119, UNC119B, USE1, USO1, VAMP3, VAMP7, VAMP8, VIPAS39, VPS16, VPS18, VPS25, VPS26A, VPS26B, VPS28,
VPS29, VPS33A, VPS33B, VPS35, VPS35L, VPS36, VPS37A, VPS37B, VPS37C, VPS37D, VPS39, VPS41, VPS45, VPS4A, VPS4B, VPS50, VPS51, VPS52, VPS53, VPS54, VPS8, VTA1, VTI1A, VTI1B, WASHC1,
WASHC2A, WASHC2C, WASHC3, WASHC4, WASHC5, XBP1, XPO1, XPO4, XPO5, XPO6, XPO7, YIF1A, YIF1B, YIPF5, YKT6, ZFAND6, ZG16, ZMAT3, ZW10
